vegfainduced
Homo sapiens, Harmonizome dataset GeneRIF Biological Term Annotations

Set type: biological term
Association: gene-biological term associations from literature-supported statements describing functions of genes
Measurement: association by literature curation

Genes (11):
CDH5 ESM1 FES FLT1 KDR MERTK PROS1 PTPN11 STAT3 VEGFA VEGFC
